GO term: regulation of osteoclast development
Species: Bos taurus
Database: Gene Ontology annotations
Description: Any process that modulates the frequency, rate or extent of osteoclast development.
Identifier: GO:2001204
Synonyms: regulation of osteoclast cell development
Parent terms: is a regulation of hemopoiesis
Regulates: regulates osteoclast development
Child terms with annotated genes: negative regulation of osteoclast development (2)
Aspect: biological process
Evidence codes: IBA biological aspect of ancestor; IEA electronic annotation

Genes annotated directly (2):
- NOTCH2 (notch receptor 2): involved in, IEA
- SIGLEC15 (sialic acid binding Ig like lectin 15): involved in, IBA

Further genes annotated to more specific terms (2):
LTF FBXW7
